Organism: Escherichia coli K-12
Source: Gene Ontology annotations
Aspect: biological process
Evidence codes: IEA electronic annotation

Genes annotated directly (1):
- entF (apo-serine activating enzyme): involved in, IEA

Further genes annotated to more specific terms (10):
ahpC cvpA entA entB entC entD entE entH fadK ybdZ

GO term: secondary metabolite biosynthetic process
The chemical reactions and pathways resulting in the formation of secondary metabolites, the compounds that are not necessarily required for growth and maintenance of cells, and are often unique to a taxon.
Identifier: GO:0044550
Synonyms: secondary metabolite biosynthesis
Parent terms: is a biosynthetic process; is a secondary metabolic process
Child terms with annotated genes: toxin biosynthetic process (1); siderophore biosynthetic process (10); polyketide biosynthetic process (9)
